GO term: inner dynein arm assembly
Species: Xenopus laevis
Database: Gene Ontology annotations
Description: The aggregation, arrangement and bonding together of a set of components to form an axonemal dynein inner arm, an inner arm structure present on the outer doublet microtubules of ciliary and flagellar axonemes.
Identifier: GO:0036159
Synonyms: IDA assembly
Parent terms: is a axonemal dynein complex assembly
Aspect: biological process
Evidence codes: IEA electronic annotation; ISS sequence or structural similarity

Genes annotated directly (2):
- ccdc39.L (coiled-coil domain 39 molecular ruler complex subunit L homeolog): acts upstream of or within, IEA
- zmynd10.L (zinc finger MYND-type containing 10 L homeolog): acts upstream of or within, ISS
